Organism: Homo sapiens
Source: Enrichr library Jensen COMPARTMENTS
Set type: proteins located in a subcellular compartment
Resource: http://compartments.jensenlab.org/

Genes (67):
ALS2 ANXA7 APLP1 APLP2 APPL1 ASB10 ATG12 ATG16L1 ATG3 ATG4A ATG4B ATG4C ATG4D ATG5 BHMT CA3 CISH CTSD FBXO32 FUT3 GABARAP GABARAPL1 GABARAPL2 GBP1 GCG
HDAC6 HSF4 IGF2R IK LAMP1 LGMN M6PR MAP1LC3B MARCO MCOLN1 MGRN1 MUC5AC NFKB1 NPC1 NPHS2 PGRMC1 PIK3C3 PIKFYVE RAB11A RAB1A RAB27A RAB40AL RAB5A RAB7A RAB8A
RPL28 SERPINE2 SNAPIN SNX3 SNX6 SPHK1 STX17 TPPP TSG101 TSN VAMP3 VAMP7 VPS26A VPS29 VPS35 VTI1B YIPF1

Gene list: Amphisome
